Organism: Homo sapiens
Source: Enrichr library Azimuth 2023
Set type: marker genes of a cell type
Resource: https://azimuth.hubmapconsortium.org/

Genes (9):
- CTNNA2 (catenin alpha 2)
- ETNPPL (ethanolamine-phosphate phospho-lyase)
- FGFR3 (fibroblast growth factor receptor 3)
- GJA1 (gap junction protein alpha 1)
- GRM3 (glutamate metabotropic receptor 3)
- ID3 (inhibitor of DNA binding 3)
- PDE4D (phosphodiesterase 4D)
- SERPINI2 (serpin family I member 2)
- TMEM132C (transmembrane protein 132C)

Gene set: Motor Cortex-cluster-FGFR3+ SERPINI2+ Layer 1 Astrocyte
